Organism: Homo sapiens
Source: miEAA, GO Annotations indirect mature

microRNAs (111):
hsa-miR-101-5p, hsa-miR-1184, hsa-miR-1205, hsa-miR-122-5p, hsa-miR-1224-5p, hsa-miR-124-3p, hsa-miR-124-5p, hsa-miR-1249-5p, hsa-miR-1250-3p, hsa-miR-128-3p, hsa-miR-1304-5p, hsa-miR-130b-5p, hsa-miR-136-5p, hsa-miR-141-5p, hsa-miR-148a-5p, hsa-miR-149-3p, hsa-miR-153-5p, hsa-miR-155-5p, hsa-miR-15b-5p, hsa-miR-16-2-3p, hsa-miR-16-5p, hsa-miR-17-3p, hsa-miR-192-5p, hsa-miR-195-3p, hsa-miR-19a-3p,
hsa-miR-19b-3p, hsa-miR-204-5p, hsa-miR-211-5p, hsa-miR-215-5p, hsa-miR-216a-3p, hsa-miR-22-5p, hsa-miR-221-3p, hsa-miR-2467-3p, hsa-miR-26b-5p, hsa-miR-27a-3p, hsa-miR-27b-3p, hsa-miR-3065-5p, hsa-miR-3124-3p, hsa-miR-3126-5p, hsa-miR-3148, hsa-miR-3158-5p, hsa-miR-3159, hsa-miR-3185, hsa-miR-329-3p, hsa-miR-335-3p, hsa-miR-335-5p, hsa-miR-338-5p, hsa-miR-34a-3p, hsa-miR-362-3p, hsa-miR-3678-3p,
hsa-miR-3679-3p, hsa-miR-3681-3p, hsa-miR-369-5p, hsa-miR-376c-3p, hsa-miR-3915, hsa-miR-3928-3p, hsa-miR-3941, hsa-miR-3978, hsa-miR-4263, hsa-miR-4434, hsa-miR-4496, hsa-miR-449b-3p, hsa-miR-4516, hsa-miR-4531, hsa-miR-4539, hsa-miR-4645-5p, hsa-miR-466, hsa-miR-4672, hsa-miR-4673, hsa-miR-4680-5p, hsa-miR-4689, hsa-miR-4691-3p, hsa-miR-4719, hsa-miR-4734, hsa-miR-4755-5p,
hsa-miR-4762-3p, hsa-miR-4778-5p, hsa-miR-4779, hsa-miR-5006-3p, hsa-miR-502-5p, hsa-miR-526b-5p, hsa-miR-541-5p, hsa-miR-544a, hsa-miR-548c-3p, hsa-miR-5584-3p, hsa-miR-5692a, hsa-miR-5696, hsa-miR-5703, hsa-miR-576-5p, hsa-miR-579-3p, hsa-miR-589-5p, hsa-miR-603, hsa-miR-6124, hsa-miR-623, hsa-miR-627-3p, hsa-miR-648, hsa-miR-664b-3p, hsa-miR-6731-5p, hsa-miR-6746-5p, hsa-miR-6797-5p,
hsa-miR-6798-3p, hsa-miR-6832-3p, hsa-miR-6858-5p, hsa-miR-6875-3p, hsa-miR-6875-5p, hsa-miR-7-1-3p, hsa-miR-7-2-3p, hsa-miR-7156-3p, hsa-miR-8085, hsa-miR-8485, hsa-miR-873-5p

microRNA set: transport vesicle membrane (GO:0030658)
